Set: TG(18:1(11Z)/18:3(6Z,9Z,12Z)/22:6(4Z,7Z,10Z,13Z,16Z,19Z))
Species: Homo sapiens
Database: Harmonizome dataset HMDB Metabolites of Enzymes
Link: http://www.hmdb.ca/metabolites/HMDB49427
Set type: metabolite
Association: protein-metabolite associations by manual literature curation
Measurement: association by literature curation

Genes (34):
- APOA1 (apolipoprotein A1)
- APOA4 (apolipoprotein A4)
- APOA5 (apolipoprotein A5)
- APOB (apolipoprotein B)
- APOC3 (apolipoprotein C3)
- APOE (apolipoprotein E)
- CD36 (CD36 molecule (CD36 blood group))
- CEL (carboxyl ester lipase)
- CES1 (carboxylesterase 1)
- CETP (cholesteryl ester transfer protein)
- CPT1A (carnitine palmitoyltransferase 1A)
- CPT1B (carnitine palmitoyltransferase 1B)
- CPT2 (carnitine palmitoyltransferase 2)
- DGAT1 (diacylglycerol O-acyltransferase 1)
- DGAT2 (diacylglycerol O-acyltransferase 2)
- LIPA (lipase A, lysosomal acid type)
- LIPC (lipase C, hepatic type)
- LIPE (lipase E, hormone sensitive type)
- LIPF (lipase F, gastric type)
- LIPG (lipase G, endothelial type)
- LPL (lipoprotein lipase)
- MGLL (monoglyceride lipase)
- MOGAT1 (monoacylglycerol O-acyltransferase 1)
- MOGAT2 (monoacylglycerol O-acyltransferase 2)
- MOGAT3 (monoacylglycerol O-acyltransferase 3)
- MTTP (microsomal triglyceride transfer protein)
- P4HB (prolyl 4-hydroxylase subunit beta)
- PLB1 (phospholipase B1)
- PNLIP (pancreatic lipase)
- PNLIPRP1 (pancreatic lipase related protein 1)
- PNLIPRP2 (pancreatic lipase related protein 2 (gene/pseudogene))
- PNPLA3 (patatin like domain 3, 1-acylglycerol-3-phosphate O-acyltransferase)
- PNPLA4 (patatin like domain 4, phospholipase and triacylglycerol lipase)
- SLC27A1 (solute carrier family 27 member 1)
